Disease: Carney complex
Species: Saccharomyces cerevisiae S288C
Database: Alliance of Genome Resources disease annotations
Description: A syndrome characterized by myxomas, spotty pigmentation of the skin and endocrine overactivity.
Identifier: DOID:0050471
Synonyms: CAR; Carney complex, type 1; Carney complex, type 2; Carney complex, type I; Carney complex, type II; Carney Myxoma Endocrine Complex
Parent terms: is a autosomal dominant disease; is a syndrome; is a Skin Abnormalities; is a Myxoma; is a Multiple Abnormalities
Evidence codes: IEA electronic annotation

Associated genes (1):
- MYO1 (myosin 1): implicated via orthology, IEA based on MYH8 (Hsa)
